# NKX2-2 (NK2 homeobox 2)

Organism: Homo sapiens
Source: ChEA3 tissue library, liver
Content: genes co-expressed with the factor in samples of this tissue

Co-expressed genes (300):
RP11-126O22.2 RP11-126O22.1 RPL26P30 RP11-126O22.9 GCK BCO1 RP11-126O22.11 C19orf81 MTND6P25 PLCH2 RP11-492C2.1 RBMY2EP FOXN4 TLX1 RP11-456A14.1 GSTM3P1 POLR2LP1 NICOL1 OR52M2P IGLV3-2 CYP2B7P KRTAP10-1 DIO2 ARSF TSPY4
AC019185.3 TSPY11P RP11-758B24.1 ELK2BP APOC1 SSU72L3 RP11-21C4.4 RP11-126O22.7 NFASC SLFNL1 IGKV2D-26 LRSAM1 RP11-126O22.8 CH507-152C13.3 ATXN7L1 TTTY25P POU5F1 IL34 CT45A9 ABCB8 COL4A3 TSPY7P POLR2L LINC03043 KCNC2
APOC4-APOC2 CSTA SLCO2A1 RP11-299H22.3 LYSMD1 C19orf12 SOX5P1 BNIP3P5 CTD-2353N24.1 NDUFA3 SYT3 MOGAT3 THY1 CCL19 SNAP91 ELFN2 ZMIZ2 HCN3 RALGPS1 ASB9P1 NKX2-3 RP11-126O22.3 BICDL1 LHX3 ERGIC1
IRX3 OR2T6 RP11-88L20.1 EMC10 BCAR1 RPS26 NLRP1 RP11-244K5.6 ALKBH6 PCDHB3 ZNF648 MTATP8P1 IGHVII-44-2 ECEL1 SYNPO OR52K3P NSG2 PRAMEF10 RP11-126O22.5 AC019185.2 RAB4B NDUFS6P1 PLVAP RELB RP11-494K3.2
RP11-401E14.3 MTLN RAB9BP1 AC093850.1 COX7A1 OR52P1 LBX1 DCAF8L2 PLAC9 CTAG2 C1orf21 SOX2 CCDC61 APOL3 GAGE12F GAGE12G ADGRG5 UQCRQ RP11-299H22.4 APOL2 NR1H2 RGS16 NAP1L4P2 PPP1R13L RP11-5A19.5
ZNF580 DBNDD1 ARF4P2 PDAP1 TNIP2 TOMM7 TECPR1 CD151 PLOD3 PTRH1 PPIF CTD-2192J16.22 FRMPD2 UNC5D LSM7 DDX43P3 RPL38 ZNF784 HLA-DQB2 ARHGAP36 HAPLN4 HNRNPCP7 PKLR HOXD11 FDCSP
MTND4P26 GARRE1 AJM1 TLR9 PAX3 EPHA1 MGAT4B MROH2A IDUA GPATCH4 HMGB1P36 CSGALNACT1 ADAMTS10 MTND6P33 MOK LTC4S ABCA2 ZNF787 LGALS9 TRMT112P4 SLC12A9 ASPHD1 FEZF1 EHD4 MGLL
DEFB132 RP11-108N13.1 SEZ6L2 CLCNKA PITPNM2 STX10 TAPBP FASN KIF1C NFKBIB AKAP12 ENSA BHLHE23 PRKD2 ACSS1 TNIP1 DMWD RAX RIC8A KCNS3 FRMPD2B SLCO1C1 ADAMTSL4 AC024082.4 RPL7AP15
RP11-797H7.1 WDR13 ZSWIM9 RPL36 IGHVII-40-1 TSPY9 OLIG2 PAK3 RBMY2JP PFDN2 TRADD MGRN1 HOXD3 MYO1C TINAGL1 OLFM2 ADAMTS18 PRKRIP1 PAOX TYMP SYT7 OR52K2 BIRC3 PTGFRN AC104650.1
TMEM63A RPS28 NLRP5 UQCRB HIGD1AP6 RNF207 CNR1 PLXDC1 ARHGEF5 MSC OR52B4 TRIOBP HOXA10 TBC1D2B PAX8 AC007016.3 SEM1 RHBDF2 TSPAN17 COX8A CRTC2 DNLZ ISLR RP11-690D19.4 STX4
MAFB IGHG4 ADCY4 PLOD2 STMND1 SOD3 HSPA12B KCNK9 PARP10 HSPB1 DNAH11 RPLP2 RP11-331F4.4 GRM5 TBC1D16 TGM2 HEYL CRIP2 VAX1 TAP2 SAXO4 TRIM41 APOC3 MARK2P13 PODN
RASD1 INAFM1 CCDC140 INO80B PRAMEF33 SCAF1 MARK4 EGFL7 VWF AL589743.1 MMRN2 SFRP4 MAMDC4 TNFSF14 HOXD9 STMN2 TIE1 PLEKHF1 PPP1R16A BORCS8 NXPH1 KISS1 ACVRL1 KRTCAP2 RBMY1HP
